Compounds and their targets, DGIdb
Organism: Homo sapiens

NF279: P2RX1 (inhibitor; GuideToPharmacology)
NF023: P2RX1 (inhibitor; GuideToPharmacology)
IP5I: P2RX1 (inhibitor; GuideToPharmacology)
NF449: P2RX1 (inhibitor; GuideToPharmacology)
TNP-ATP: P2RX1 (inhibitor; GuideToPharmacology); P2RX3 (inhibitor; GuideToPharmacology)
MRS 2219: P2RX1 (modulator; GuideToPharmacology); CYP2D6 (DTC)
NF770: P2RX2 (inhibitor; GuideToPharmacology)
PSB-10211: P2RX2 (inhibitor; GuideToPharmacology)
NF778: P2RX2 (inhibitor; GuideToPharmacology)
BAY-1817080a: P2RX3 (TTD)
AF-130: P2RX3 (TTD)
BAY-1902607a: P2RX3 (TTD)
CAMLIPIXANT: P2RX3 (inhibitor; ChEMBL, GuideToPharmacology)
GEFAPIXANT: P2RX3 (inhibitor; ChEMBL, GuideToPharmacology, TTD)
AF353: P2RX3 (inhibitor; GuideToPharmacology)
SIVOPIXANT: P2RX3 (inhibitor; GuideToPharmacology)
ELIAPIXANT: P2RX3 (inhibitor; GuideToPharmacology)
AF-906: P2RX3 (inhibitor; GuideToPharmacology)
RO3: P2RX3 (inhibitor; GuideToPharmacology)
A317491: P2RX3 (inhibitor; GuideToPharmacology)
P2X4 inhibitora: P2RX4 (TTD)
BAY-1797: P2RX4 (inhibitor; GuideToPharmacology)
5-BDBD: P2RX4 (inhibitor; GuideToPharmacology)
NP-1815-PX: P2RX4 (inhibitor; GuideToPharmacology)
PSB-12054: P2RX4 (inhibitor; GuideToPharmacology)
BX-430: P2RX4 (inhibitor; GuideToPharmacology)
PSB-12062: P2RX4 (inhibitor; GuideToPharmacology)
JNJ-55308942: P2RX7 (TTD)
Isothiazolidine derivative 1: P2RX7 (TTD)
Piperidinone derivative 1: P2RX7 (TTD)
Thiazole-fused cycloalkyl carboxamide derivative 1: P2RX7 (TTD)
SGM-1019: P2RX7 (TTD)
BIL010t: P2RX7 (TTD)
Aminobenzoxazole analog 1: P2RX7 (TTD)
Isoindole 1,3-dione analog 1: P2RX7 (TTD)
PMID27724045-Compound-17: P2RX7 (TTD)
Pyridazinone derivative 1: P2RX7 (TTD)
Bicyclic heteroaryl amide derivative 2: P2RX7 (TTD)
Bicyclic heteroaryl amide derivative 3: P2RX7 (TTD)
Chlorobenzamide derivative 1: P2RX7 (TTD)
